Organism: Homo sapiens
Source: ChEA3, ARCHS4 co-expression library
Content: the 300 genes whose expression follows the factor's most closely across public RNA-seq samples

Co-expressed genes (300):
SAFB SRRM2 LENG8 CLASRP SNRNP70 TMEM259 CDK11B MYO9B SF1 KMT2D GAK KMT2B DNM2 SF3A2 GIGYF1 CSNK1D ACIN1 MAPK8IP3 SRRT SFSWAP TSPYL2 SART1 DOT1L ARHGEF1 SYMPK
SUPT6H SRCAP RBM33 REXO1 MLLT6 SMARCC2 FUS FAM193B ANKRD11 UBTF WASH6P PRR12 ARHGAP4 PPP6R1 KDM2A GOLGA8A AKAP8L TUBGCP6 SRSF5 PCNT SUPT5H CCDC88B LGI2 ZMIZ2 FBRSL1
CHD3 PHRF1 PPP1R9B CYTH1 SGSM2 GRK2 NPIPA1 OSTC CIC TRABD CHERP TYK2 FBRS AKAP17A PPP1R12C TNK2 POLR2A POM121 PER1 NLRP1 NCOR2 MAN2C1 MED15 CNOT3 MGRN1
CCDC57 ACAP3 ARHGAP45 INPP5D NOP53 ATXN2L OGFR YJEFN3 RHOT2 ILF3 USP20 SYNGAP1 SFPQ GRIPAP1 HNRNPM DGKZ PTK2B FMNL1 STK10 ANKRD13D MEF2D LRCH4 CRTC2 WASH2P SUGP2
EML3 SNAPC4 CARMIL2 AKNA MIB2 ATN1 TMC6 ABCA7 CORO7 TMC8 CIRBP PILRB STAG3L5P PRDX3 PSMA4 CUL9 SETD1A ANAPC2 TBC1D17 FNBP4 DENND4B ATP2A3 MAP2K7 SPEN DCAF15
ZSWIM8 DPP7 ZNF276 UPF1 USP36 TNRC18 SCAMP4 ATAD3B CCNL2 MINK1 PSMB5 TAF15 ANKLE2 KDM6B ZNF865 PRRC2A RASAL3 CHD5 WASH7P NPIPB5 SUMO2 TMEM14C HECTD4 JUND SIN3B
DENND3 BRD2 CCDC88C SIPA1 SUMO1 ENGASE HNRNPUL1 CHD2 STK11 RNF166 KCNAB2 HCLS1 PRR14 SEPTIN10 MAP3K11 TCF25 POM121C COXFA4 RIN3 MED25 CIZ1 SH2B1 CCDC9 EVL RAVER1
TLE5 APOBEC3D CABIN1 NPIPB3 CLCN7 DDX17 NEURL4 SUN2 HCFC1 FNBP1 TTLL3 PPP1R3F HDAC10 ABHD17A PARVG NSUN5P1 LDB1 ATP13A1 PKD1P1 CSNK1G2 PGGHG SBF1 ACAP1 U2AF2 ARAP1
INO80E ATP6V0C MNT MICAL3 RALGDS TSC2 DSTN PSMA2 EHBP1L1 MADD TMEM63A RASGRP2 CREBBP BRF1 PKD1 DAZAP1 NDOR1 HDAC7 SRP9 FCHO1 ZC3H18 ATG2A PRKCSH MROH1 KCNT1
PLCB2 AGAP3 BRD1 PKN1 TSPOAP1 KIFC2 UBR4 DOCK2 EPN1 TCEAL8 PITPNM1 ARHGEF2 MRPL13 SPN CACTIN MAP7D1 RNF44 CDK11A NDUFB3 CARD11 DHX38 XAB2 PLEKHM2 POLR2J3 GSK3A
PI4KA GMIP ZAP70 STAT6 PACS1 CNIH1 CEP250 MICAL1 MARK2 INTS11 MBD6 SPOCK2 CPSF1 GPX8 TELO2 TGFB1 TAF1C NFKB2 ARID5A SKI CLK2 PRDX6 P2RY8 COX6A1 FLYWCH1
FAM78A ITPKB NUP210 PSD4 CSK PBX2 GNG12 SBNO2 TEPSIN ARHGAP30 CAPN15 PIDD1 PPP6R2 SAP25 PRKD2 PITPNM2 TSC22D4 POLE IQSEC1 BAZ2A GGA1 PHF1 SCAF1 JMJD7-PLA2G4B SFI1

Transcription factor: SAFB2 (scaffold attachment factor B2)
